# renal agenesis

Organism: Homo sapiens
Source: Harmonizome dataset DISEASES Text-mining Gene-Disease Association Evidence Scores
Set type: disease
Association: gene-disease associations from automated text-mining of biomedical literature
Measurement: association by text-mining

Genes (142):
FRAS1, FREM1, FREM2, FREM3, GDNF, ANOS1, EYA1, EXOC6B, SALL1, RET, PAX2, NSMF, ITGA8, SIX2, SIX1, HOXD11, HS6ST1, FMN1, LHX1, FGFR1, ETV5, PDS5A, WNT11, CYP26B1, FGF10,
PROKR2, ROBO2, ESRRG, GFRA1, GLCE, PROK2, FLRT3, CTNNBIP1, NPNT, IL17RD, GDF11, TBX18, FGF8, DACT1, PARVB, ETV4, BMP4, HNF1B, GREM1, GNRHR, NSD1, TNS3, CDS2, EBF2, FGFRL1,
FGF12, SPRY1, BMP7, UPK3A, CYP26A1, MAP3K20, GNAZ, CFTR, SOX8, CDC5L, SIX5, NRTN, GRIP1, STS, FGFR2, GNRH1, USP4, LIG3, CHD7, FAU, FGF17, WNT9B, LAMC1, FLVCR2, CILK1,
SPRY4, SH2B1, EMX2, ALDH1A2, TAC3, HOXA11, HOXA13, ADD3, DMRTA1, CTBP1, WT1, PARVA, AGTR2, PDS5B, PTPRF, FSHB, MAPK11, ILK, DVL2, RERE, CGA, TACR3, SDC2, LHB, HOXB7,
FGF7, HESX1, DKC1, STING1, MKKS, PPT1, CHD1L, ITGA3, DVL1, HOXD13, DUSP6, FGF1, BBS1, HEXA, GATA3, BMPR1A, SELENBP1, PKHD1, SLC25A16, KISS1, NID1, PITX2, HNF4A, SRY, GLI3,
COL3A1, DHCR7, SEMA3A, ITGB1, LAMB2, SPTB, AFP, PBX1, PTN, E2F3, SFTPB, AGT, UMOD, GLI2, SKP1, LAX1, EDN3
